Gene list: Gastric Cardia Carcinoma
Species: Homo sapiens
Database: Harmonizome dataset DisGeNET Gene-Disease Associations
Link: https://www.disgenet.org/browser/0/1/0/C1333763
Set type: disease
Association: gene-disease associations curated from genetic association studies
Measurement: genetic association by data aggregation from genome-wide association and other genetic association studies

Genes (24):
- KRT19 (keratin 19)
- CEACAM7 (CEA cell adhesion molecule 7)
- GSTP1 (glutathione S-transferase pi 1)
- GSTT1 (glutathione S-transferase theta 1)
- GSTK1 (glutathione S-transferase kappa 1)
- TPT1 (tumor protein, translationally-controlled 1)
- CEACAM3 (CEA cell adhesion molecule 3)
- PSG2 (pregnancy specific beta-1-glycoprotein 2)
- CYP2E1 (cytochrome P450 family 2 subfamily E member 1)
- GSTM1 (glutathione S-transferase mu 1)
- PRKAA1 (protein kinase AMP-activated catalytic subunit alpha 1)
- CDKN2A (cyclin dependent kinase inhibitor 2A)
- CEACAM5 (CEA cell adhesion molecule 5)
- SLCO6A1 (solute carrier organic anion transporter family member 6A1)
- XRCC1 (X-ray repair cross complementing 1)
- TP53 (tumor protein p53)
- IL2 (interleukin 2)
- CYP4F3 (cytochrome P450 family 4 subfamily F member 3)
- CYP1A1 (cytochrome P450 family 1 subfamily A member 1)
- MDM2 (MDM2 proto-oncogene)
- PLCE1 (phospholipase C epsilon 1)
- TLR4 (toll like receptor 4)
- IL4 (interleukin 4)
- ALB (albumin)
